Organism: Mus musculus (genes given as human orthologs)
Source: Harmonizome dataset MPO Gene-Phenotype Associations
Set type: phenotype
Association: gene-phenotype associations from phenotyping studies of knockout mice
Measurement: association by various assays depending on phenotype

Genes (25):
PORCN, SFRP2, NSDHL, GAS1, RDH10, DNASE1L2, DLX5, FURIN, COL2A1, NIPBL, LRP4, NPR2, HOXD12, BMPR1B, HOXA13, GDF5, EVX2, DLX6, HOXD13, MECOM, ROR2, TBX4, PITX1, SHH, ACAN

Set: brachydactyly
A bone development disease characterized by short fingers and toes. (Human Disease Ontology, DOID_0050581)
Link: http://www.informatics.jax.org/searches/Phat.cgi?id=MP:0002544
